Organism: Homo sapiens
Source: Alliance of Genome Resources disease annotations
Evidence codes: IAGP association of genotype and phenotype

Associated genes (1):
- GRHL2 (grainyhead like transcription factor 2): implicated, IAGP PMID:12393799; IAGP

Disease: autosomal dominant nonsyndromic deafness 28
An autosomal dominant nonsyndromic deafness that is characterized by postlingual onset with flat or gently downsloping audioprofiles and has material basis in mutation in the GRHL2 gene on chromosome 8q22.
Identifier: DOID:0110557
Synonyms: autosomal dominant deafness 28; AUTOSOMAL DOMINANT NONSYNDROMIC HEARING LOSS 28; DFNA28
Parent terms: is a autosomal dominant nonsyndromic deafness
